Organism: Homo sapiens
Source: miEAA, GO Annotations indirect mature

microRNAs (1):
hsa-miR-30a-5p

microRNA set: oxygen-dependent protoporphyrinogen oxidase activity (GO:0004729)
